EGFR (Homo sapiens): relations recorded in curated interaction databases (part 3 of 3)

EGFR interacts with PUS1 (BioGRID) [PMID 24797263]; PWP1 (IntAct/BioGRID) [PMID 35384245]; PXN (IntAct) [PMID 15657067]; PYCR2 (BioGRID) [PMID 24797263]; QSOX2 (BioGRID) [PMID 35384245]; RAB11A (IntAct/BioGRID) [PMID 27569582, 37232246]; RAB11FIP1 (IntAct/BioGRID) [PMID 35384245]; RAB11FIP5 (BioGRID) [PMID 35384245]; RAB18 (BioGRID) [PMID 24797263, 28065597]; RAB1A (BioGRID) [PMID 28065597]; RAB25 (BioGRID) [PMID 37232246]; RAB31 (BioGRID) [PMID 19725050, 24644286]; RAB35 (BioGRID) [PMID 34079125]; RAB3A (IntAct/BioGRID) [PMID 20029029, 31980649]; RAB4A (BioGRID) [PMID 34079125, 37232246]; RAB5A (BioGRID) [PMID 12783862, 24644286]; RAB7A (IntAct/DIP) [PMID 18776048]; RAB9A (BioGRID) [PMID 34079125]; RABGEF1 (IntAct/BioGRID) [PMID 16499958, 28065597]; RABL3 (IntAct/BioGRID) [PMID 35384245]; RAC1 (BioGRID) [PMID 31871319]; RAC2 (BioGRID) [PMID 31871319]; RAC3 (BioGRID) [PMID 31871319]; RACK1 (IntAct) [PMID 23866081]; RAF1 (IntAct/BioGRID) [PMID 24658140, 25402006, 31980649].
EGFR interacts with RAI14 (IntAct/BioGRID) [PMID 35384245]; RALA (IntAct) [PMID 25594178]; RALBP1 (IntAct/BioGRID) [PMID 35384245]; RANBP1 (BioGRID) [PMID 23956138]; RANGAP1 (BioGRID) [PMID 23956138]; RAP1GAP (HPRD) [PMID 11278445]; RAP1GDS1 (IntAct/BioGRID) [PMID 20029029, 31980649]; RAPGEF1 (IntAct/BioGRID/HPRD) [PMID 11278445, 24658140, 25402006, 31980649]; RAPH1 (IntAct) [PMID 24076656]; RARA (BioGRID) [PMID 24780295]; RARS1 (BioGRID) [PMID 23956138]; RASA1 (BIND/IntAct/BioGRID/HPRD) [PMID 1385407, 1633149, 1850098, 8647858, 16273093, 22973453]; RASA4B (BioGRID) [PMID 28065597]; RASGEF1B (BioGRID) [PMID 28065597]; RBM10 (BioGRID) [PMID 18271526, 24797263, 28065597]; RBM25 (IntAct/BioGRID) [PMID 24189400, 28065597]; RBM39 (BioGRID) [PMID 28065597]; RBM41 (BioGRID) [PMID 18271526]; RBSN (IntAct/BioGRID) [PMID 21510942, 35384245]; RCC2 (BioGRID) [PMID 28065597]; RCN2 (IntAct/BioGRID) [PMID 23956138, 35384245]; RDX (IntAct/BioGRID) [PMID 35384245]; REEP4 (BioGRID) [PMID 28065597]; RER1 (BioGRID) [PMID 24797263]; RET (IntAct/BioGRID) [PMID 24658140, 25402006, 28460442, 31980649].
EGFR interacts with RFC3 (BioGRID) [PMID 24797263]; RFC4 (BioGRID) [PMID 24797263]; RFC5 (BioGRID) [PMID 24797263]; RGS16 (BioGRID/HPRD) [PMID 11602604, 12588871]; RGS2 (BioGRID) [PMID 11602604]; RGS4 (IntAct/BioGRID) [PMID 11602604, 24658140, 25402006, 31980649]; RHBDF2 (BioGRID) [PMID 31177093]; RHOA (BioGRID) [PMID 31871319]; RHOB (BioGRID) [PMID 31871319, 34079125]; RHOC (BioGRID) [PMID 31871319]; RHOD (BioGRID) [PMID 31871319]; RHOF (BioGRID) [PMID 31871319]; RHOG (BioGRID) [PMID 31871319]; RHOH (BioGRID) [PMID 31871319]; RHOJ (BioGRID) [PMID 31871319]; RHOQ (BioGRID) [PMID 31871319]; RHOU (BioGRID) [PMID 31871319]; RHOV (BioGRID) [PMID 31871319]; RICTOR (BioGRID) [PMID 31959764]; RIMS2 (IntAct/BioGRID) [PMID 27956147]; RIN1 (IntAct/BioGRID) [PMID 12783862, 17403676]; RIN2 (IntAct/BioGRID) [PMID 16273093]; RIOK1 (BioGRID) [PMID 18271526, 29384474]; RIOK2 (BioGRID) [PMID 24797263]; RIPK1 (BioGRID/HPRD) [PMID 11116146].
EGFR interacts with RLIM (BioGRID) [PMID 28065597]; RND1 (BioGRID) [PMID 31871319]; RND2 (BioGRID) [PMID 31871319]; RND3 (BioGRID) [PMID 31871319]; RNF11 (BioGRID) [PMID 31985874]; RNF115 (BioGRID) [PMID 23418353]; RNF125 (BioGRID) [PMID 28065597]; RNF126 (BioGRID) [PMID 23418353]; RNF144A (BioGRID) [PMID 30171075]; RNF213 (BioGRID) [PMID 23956138]; ROBO4 (BioGRID) [PMID 28065597]; ROCK2 (IntAct/BioGRID) [PMID 35384245]; ROR1 (IntAct) [PMID 22439932]; RPA1 (BioGRID) [PMID 24332808]; RPA2 (BioGRID) [PMID 24332808]; RPA3 (BioGRID) [PMID 24332808]; RPF1 (BioGRID) [PMID 28065597]; RPL14 (BioGRID) [PMID 28065597]; RPL17 (IntAct/BioGRID) [PMID 24189400]; RPL22 (BioGRID) [PMID 24797263]; RPL23 (BioGRID) [PMID 24797263]; RPL3 (BioGRID) [PMID 28065597]; RPL38 (BioGRID) [PMID 24797263]; RPL4 (BioGRID) [PMID 24797263]; RPL6 (BioGRID) [PMID 28065597].
EGFR interacts with RPL7 (BioGRID) [PMID 28065597]; RPLP2 (BioGRID) [PMID 28065597]; RPN1 (BioGRID) [PMID 23956138, 24797263]; RPN2 (BioGRID) [PMID 36168628]; RPRD1A (BioGRID) [PMID 24797263]; RPS15 (IntAct/BioGRID) [PMID 24189400]; RPS15A (BioGRID) [PMID 24797263]; RPS18 (IntAct) [PMID 24189400]; RPS20 (BioGRID) [PMID 28065597]; RPS26P11 (IntAct/BioGRID) [PMID 24189400]; RPS27 (BioGRID) [PMID 28065597]; RPS27A (IntAct/DIP/HPRD) [PMID 12218189, 17940017, 19620960, 20308550]; RPS3 (BioGRID) [PMID 28065597]; RPS4X (IntAct) [PMID 24189400]; RPS6KA1 (BioGRID) [PMID 35384245]; RPS6KA3 (BioGRID) [PMID 24797263, 35384245]; RPSA (IntAct/BioGRID) [PMID 34591612]; RPTOR (BioGRID) [PMID 31959764]; RRAD (BioGRID) [PMID 25313011, 28065597]; RSRC2 (BioGRID) [PMID 28065597]; RUBCN (IntAct/BioGRID) [PMID 24034250, 25594178, 29587298]; RUNDC3B (BioGRID) [PMID 28065597]; RUSC2 (IntAct/BioGRID) [PMID 20029029, 31980649]; RUVBL2 (BioGRID) [PMID 28065597]; RWDD1 (BioGRID) [PMID 28065597].
EGFR interacts with S100A10 (BioGRID) [PMID 28065597]; S100A11 (IntAct) [PMID 15657067]; S100A4 (IntAct/BioGRID) [PMID 24658140, 25402006, 30083275, 31980649]; S100A7 (BioGRID/HPRD) [PMID 16799092]; S100A9 (IntAct/BioGRID/HPRD) [PMID 16799092]; SAAL1 (BioGRID) [PMID 23956138, 25754235, 33961781]; SAMHD1 (BioGRID) [PMID 24797263]; SAMM50 (BioGRID) [PMID 24797263]; SCAMP1 (HPRD) [PMID 9658162]; SCAMP3 (BioGRID/HPRD) [PMID 9658162, 24797263]; SCD (BioGRID) [PMID 24797263]; SCFD1 (BioGRID) [PMID 24797263]; SCGB1D4 (IntAct/BioGRID) [PMID 28514442, 33961781]; SCO2 (IntAct/BioGRID) [PMID 35384245]; SCYL1 (BioGRID) [PMID 28065597]; SCYL2 (BioGRID) [PMID 28065597]; SDC3 (BioGRID) [PMID 28065597]; SDF2 (BioGRID) [PMID 24797263]; SDF2L1 (BioGRID) [PMID 24797263]; SEC13 (IntAct/BioGRID/HPRD) [PMID 16799092]; SEC16A (BioGRID) [PMID 28065597]; SEC23A (IntAct/BioGRID) [PMID 35384245]; SEC23B (IntAct/BioGRID) [PMID 35384245]; SEC24A (IntAct/BioGRID) [PMID 35384245]; SEC24B (IntAct/BioGRID) [PMID 35384245].
EGFR interacts with SEC61A1 (IntAct/BioGRID) [PMID 20937808, 23956138, 25754235, 35384245]; SEC61B (BioGRID) [PMID 19602593, 20937808]; SEL1L (IntAct/BioGRID) [PMID 23956138, 35384245]; SELENOP (IntAct/BioGRID) [PMID 20029029, 31980649]; SEPTIN10 (IntAct/BioGRID) [PMID 35384245]; SEPTIN3 (IntAct/BioGRID) [PMID 35384245]; SEPTIN6 (IntAct/BioGRID) [PMID 35384245]; SEPTIN8 (IntAct/BioGRID) [PMID 35384245]; SEPTIN9 (IntAct/BioGRID) [PMID 35384245]; SERAC1 (IntAct/BioGRID) [PMID 24189400]; SERBP1 (BioGRID) [PMID 28065597]; SERPINB12 (BioGRID) [PMID 28065597]; SERPINB4 (IntAct/BioGRID) [PMID 24189400]; SERPINB5 (IntAct/BioGRID) [PMID 34591612]; SERTAD4 (BioGRID) [PMID 28065597]; SESN2 (BioGRID) [PMID 28065597]; SETX (BioGRID) [PMID 28065597]; SFN (IntAct/BioGRID/HPRD) [PMID 15657067, 16799092, 24189400, 24658140, 25402006, 29880877 and 2 more]; SFPQ (IntAct/BioGRID) [PMID 24189400]; SFTPC (BioGRID) [PMID 33961781]; SFXN3 (BioGRID) [PMID 24797263]; SGPL1 (IntAct/BioGRID) [PMID 23956138, 24189400]; SGSM2 (IntAct/BioGRID/HPRD) [PMID 16169070]; SH2B1 (IntAct/BioGRID) [PMID 16273093, 24658140, 25402006, 31585087, 31980649]; SH2B2 (BioGRID) [PMID 22973453].
EGFR interacts with SH2B3 (IntAct/BioGRID) [PMID 16273093, 22973453]; SH2D1A (IntAct/BioGRID) [PMID 16273093, 22973453]; SH2D1B (BioGRID) [PMID 22973453]; SH2D2A (IntAct/BioGRID) [PMID 16273093, 22973453]; SH2D3A (IntAct/BioGRID/HPRD) [PMID 10187783, 24658140, 25402006, 31980649]; SH2D3C (IntAct/BioGRID) [PMID 22973453, 24658140, 25402006, 31980649]; SH3BGRL (IntAct/BioGRID) [PMID 16729043, 20029029, 31980649]; SH3BGRL3 (BIND/IntAct/HPRD) [PMID 16729043, 20029029, 31980649]; SH3D19 (IntAct/BioGRID) [PMID 35384245]; SH3D21 (IntAct) [PMID 20029029, 31980649]; SH3GL2 (IntAct/BioGRID/HPRD) [PMID 11894095, 15456872, 24658140, 24854121, 25402006, 31980649]; SH3GL3 (IntAct/BioGRID) [PMID 24658140, 25402006, 31980649]; SH3KBP1 (IntAct/BioGRID/HPRD) [PMID 11894095, 12177062, 12218189, 12734385, 12771190, 15456872 and 4 more]; SH3RF1 (IntAct/BioGRID) [PMID 35384245]; SHANK2 (BioGRID) [PMID 28065597]; SHB (BioGRID) [PMID 22973453]; SHC1 (BIND/IntAct/DIP/BioGRID/HPRD) [PMID 1623525, 7506413, 7518560, 7542744, 7542991, 8034616 and 50 more]; SHC2 (IntAct/BioGRID) [PMID 8610109, 16273093, 22973453, 24430869]; SHC3 (IntAct/BioGRID/HPRD) [PMID 8610109, 8662772, 9507002, 9685397, 16273093, 22973453]; SHC4 (IntAct/BioGRID) [PMID 22973453, 24430869, 24658140, 25402006, 28724758, 31980649]; SHD (BioGRID) [PMID 22973453]; SHE (BioGRID) [PMID 22973453]; SKAP2 (IntAct/BioGRID) [PMID 27956147]; SKIC2 (BioGRID) [PMID 24797263]; SKIC3 (BioGRID) [PMID 24797263].
EGFR interacts with SLA (IntAct/BioGRID) [PMID 16273093, 22973453, 24658140, 25402006, 31980649]; SLA2 (IntAct/BioGRID) [PMID 22973453, 24658140, 25402006, 31980649]; SLC12A2 (BioGRID) [PMID 24797263]; SLC12A4 (IntAct) [PMID 34591642]; SLC13A5 (BioGRID) [PMID 28065597]; SLC1A5 (BioGRID) [PMID 24797263]; SLC25A13 (BioGRID) [PMID 24797263]; SLC25A3 (IntAct) [PMID 15657067, 24189400]; SLC25A5 (IntAct) [PMID 15657067]; SLC39A11 (BioGRID) [PMID 23956138]; SLC39A7 (IntAct/BioGRID) [PMID 28065597, 35384245]; SLC3A1 (BioGRID) [PMID 28065597]; SLC3A2 (IntAct/BioGRID/HPRD) [PMID 15657067, 16799092, 24189400, 24797263]; SLC45A2 (BioGRID) [PMID 28065597]; SLC45A4 (BioGRID) [PMID 28065597]; SLC5A1 (IntAct) [PMID 18455122]; SLC5A9 (IntAct/BioGRID) [PMID 35384245]; SLC6A15 (IntAct/BioGRID) [PMID 35384245]; SLC7A11 (BioGRID) [PMID 26980765]; SLC7A5 (IntAct/BioGRID) [PMID 24189400]; SLCO3A1 (BioGRID) [PMID 28065597]; SLFN11 (BioGRID) [PMID 24797263]; SLITRK3 (IntAct/BioGRID) [PMID 28065597, 35384245]; SMAP1 (IntAct/BioGRID) [PMID 35384245]; SMAP2 (IntAct/BioGRID) [PMID 35384245].
EGFR interacts with SMC1A (BioGRID) [PMID 24797263]; SMC2 (BioGRID) [PMID 23956138, 24797263]; SMC3 (BioGRID) [PMID 24797263]; SMG1 (BioGRID) [PMID 28065597]; SMIM5 (BioGRID) [PMID 28065597]; SMTN (BioGRID) [PMID 25754235]; SMTNL1 (BioGRID) [PMID 28065597]; SMURF1 (BioGRID) [PMID 33762435]; SMURF2 (BioGRID) [PMID 21750651, 32669362, 33762435]; SNAP25 (IntAct) [PMID 20029029, 31980649]; SNAP29 (IntAct/BioGRID) [PMID 35384245]; SNCA (IntAct/BioGRID) [PMID 24658140, 25402006, 31980649]; SNRPA (IntAct/BioGRID) [PMID 35384245]; SNRPA1 (BioGRID) [PMID 24797263]; SNRPD1 (BioGRID) [PMID 23956138]; SNRPD2 (BioGRID/HPRD) [PMID 12577067, 19531499]; SNRPF (BioGRID) [PMID 24797263]; SNTB2 (IntAct/BioGRID) [PMID 35384245]; SNX1 (DIP/BioGRID/HPRD) [PMID 8638121, 9819414]; SNX2 (BioGRID/HPRD) [PMID 9819414, 24797263]; SNX29 (BioGRID) [PMID 28065597]; SNX3 (IntAct/BioGRID) [PMID 35384245]; SNX4 (BioGRID/HPRD) [PMID 9819414]; SNX6 (BioGRID/HPRD) [PMID 11279102]; SNX9 (IntAct/BioGRID) [PMID 24658140, 25402006, 31980649].
EGFR interacts with SOCS1 (BioGRID/HPRD) [PMID 12070153, 22973453, 29991678]; SOCS2 (BioGRID) [PMID 22973453]; SOCS3 (IntAct/BioGRID/HPRD) [PMID 12070153, 24658140, 25402006, 31980649]; SOCS4 (BioGRID) [PMID 17997974]; SOCS5 (BioGRID/HPRD) [PMID 15590694, 15695332, 22973453]; SOCS6 (IntAct/BioGRID) [PMID 22973453, 24658140, 25402006, 31980649]; SOCS7 (HPRD) [PMID 9344857]; SORBS1 (BioGRID) [PMID 35384245]; SORBS2 (IntAct/BioGRID) [PMID 20029029, 31980649]; SOS1 (IntAct/DIP/BioGRID/HPRD) [PMID 7510700, 8621459, 9447973, 10675333, 12577067, 18271526 and 10 more]; SOS2 (IntAct/BioGRID/HPRD) [PMID 10675333, 18271526, 19531499, 23956138, 24658140, 24797263 and 3 more]; SOX2 (BioGRID) [PMID 31823521]; SPAG7 (BioGRID) [PMID 28065597]; SPAG8 (BioGRID) [PMID 28065597]; SPARCL1 (IntAct/BioGRID) [PMID 20029029, 31980649]; SPATC1L (BioGRID) [PMID 28065597]; SPCS2 (IntAct/BioGRID) [PMID 20029029, 31980649]; SPEN (BioGRID) [PMID 28065597]; SPINDOC (BioGRID) [PMID 18271526]; SPNS1 (BioGRID) [PMID 36736316]; SPRR1A (IntAct/BioGRID) [PMID 24189400]; SPRR2A (BioGRID) [PMID 36736316]; SPRR2B (BioGRID) [PMID 36736316]; SPRR2D (BioGRID) [PMID 36736316]; SPRR2F (BioGRID) [PMID 36736316].
EGFR interacts with SPRR2G (BioGRID) [PMID 36736316]; SPTAN1 (BioGRID) [PMID 26320552]; SPTLC1 (BioGRID) [PMID 23956138, 24797263, 28065597]; SPTLC2 (BioGRID) [PMID 25754235]; SRC (IntAct/BioGRID/HPRD) [PMID 7506422, 7527393, 7797556, 8845374, 9020193, 10075741 and 23 more]; SRPRA (IntAct/BioGRID) [PMID 24797263, 35384245]; SRPRB (BioGRID) [PMID 24797263]; SRRM1 (BioGRID) [PMID 28065597]; SRRM2 (BioGRID) [PMID 28065597]; SRRM4 (BioGRID) [PMID 28065597]; SRSF11 (BioGRID) [PMID 28065597]; SRSF2 (BioGRID) [PMID 28065597]; SSB (BioGRID) [PMID 28065597]; SSBP1 (BioGRID) [PMID 24797263]; SSH1 (BioGRID) [PMID 28065597]; SSR1 (IntAct) [PMID 24189400]; SSR4 (IntAct/BioGRID) [PMID 24797263, 35384245]; SSRP1 (BioGRID) [PMID 28065597]; ST8SIA4 (IntAct/BioGRID) [PMID 28514442]; STAM2 (IntAct/BioGRID/HPRD) [PMID 11687594, 15212941, 17403676, 34761192, 35384245]; STAMBP (BioGRID) [PMID 15314065, 34102455]; STAP1 (BioGRID) [PMID 22973453]; STAP2 (IntAct/BioGRID) [PMID 24658140, 25402006, 28986450, 31980649]; STAT1 (IntAct/BioGRID/HPRD) [PMID 8524316, 10358079, 12070153, 15284024, 23956138, 24658140 and 3 more]; STAT2 (IntAct/BioGRID) [PMID 24658140, 25402006, 31980649].
EGFR interacts with STAT3 (BIND/IntAct/BioGRID/HPRD) [PMID 9756944, 10358079, 12873986, 14498832, 14966128, 15284024 and 17 more]; STAT5A (IntAct/BioGRID/HPRD) [PMID 10358079, 16729043, 22729867, 24135280, 24658140, 25402006 and 1 more]; STAT5B (BIND/IntAct/BioGRID/HPRD) [PMID 10558875, 16729043, 22729867]; STIL (BioGRID) [PMID 28065597]; STIM1 (IntAct/BioGRID) [PMID 35384245]; STIP1 (IntAct/BioGRID) [PMID 20029029, 31980649]; STK26 (BioGRID) [PMID 24797263]; STK38 (IntAct/BioGRID) [PMID 31980649]; STOM (BioGRID) [PMID 24797263]; STPG4 (BioGRID) [PMID 28065597]; STRAP (BioGRID) [PMID 23956138]; STT3A (BioGRID) [PMID 24797263]; STUB1 (IntAct/BioGRID) [PMID 20029029, 24658140, 24722501, 25402006, 27475501, 31980649 and 1 more]; STX17 (IntAct/BioGRID) [PMID 24412244]; STX4 (BioGRID) [PMID 34079125]; STX6 (IntAct) [PMID 30662352]; STX7 (BioGRID) [PMID 34079125]; STYX (IntAct/BioGRID) [PMID 28065597]; SUB1 (BioGRID) [PMID 28065597]; SUCLA2 (BioGRID) [PMID 24797263]; SUGP2 (BioGRID) [PMID 24797263]; SULT1A1 (BioGRID) [PMID 24797263]; SUPT5H (BioGRID) [PMID 28065597]; SUPT6H (BioGRID) [PMID 22973453]; SUSD1 (IntAct/BioGRID) [PMID 24189400].
EGFR interacts with SWAP70 (IntAct/BioGRID) [PMID 35384245]; SWT1 (BioGRID) [PMID 28065597]; SYK (IntAct/BioGRID) [PMID 16273093, 22973453]; SYN1 (IntAct) [PMID 20029029, 31980649]; SYT17 (BioGRID) [PMID 28065597]; TAB1 (IntAct/BioGRID) [PMID 18271526, 24658140, 25402006, 31980649, 35384245]; TACC3 (IntAct/BioGRID) [PMID 27956147]; TAF4 (BioGRID) [PMID 24797263]; TARBP2 (DIP) [PMID 23636329]; TARS1 (BioGRID) [PMID 24797263]; TARS2 (BioGRID) [PMID 24797263]; TBK1 (BioGRID) [PMID 24797263]; TBKBP1 (BioGRID) [PMID 36736316]; TBL3 (BioGRID) [PMID 24797263]; TBRG4 (IntAct/BioGRID) [PMID 15657067, 23956138]; TCIRG1 (BioGRID) [PMID 28065597]; TCOF1 (BioGRID) [PMID 28065597]; TCP1 (BioGRID) [PMID 28065597]; TEC (BioGRID) [PMID 22973453]; TECR (IntAct/BioGRID) [PMID 23956138, 35384245]; TEKT2 (BioGRID) [PMID 28065597]; TELO2 (BioGRID) [PMID 23956138]; TES (IntAct/BioGRID) [PMID 35384245]; TFAM (IntAct/BioGRID) [PMID 35384245]; TFAP2A (BioGRID) [PMID 8662849].
EGFR interacts with TFG (IntAct/BioGRID) [PMID 35384245]; TFPI2 (BioGRID) [PMID 35384245]; TFRC (BioGRID) [PMID 24797263, 35384245]; TGFA (IntAct/DIP/BioGRID/HPRD) [PMID 8663070, 10775655, 12297049, 24658140, 25402006, 28988771 and 1 more]; TGFB1 (IntAct/BioGRID) [PMID 24412244, 35384245]; TGOLN2 (BioGRID) [PMID 35696571]; THADA (BioGRID) [PMID 23956138]; THEM6 (BioGRID) [PMID 23956138]; THOP1 (BioGRID) [PMID 24797263]; TIMM23 (BioGRID) [PMID 24797263]; TIMM50 (BioGRID) [PMID 23956138, 24797263]; TIMP1 (BioGRID) [PMID 35384245]; TJP1 (BioGRID/HPRD) [PMID 12708492]; TLN1 (IntAct/BioGRID) [PMID 16273093]; TLR2 (IntAct/BioGRID) [PMID 17126326, 24658140, 25402006, 31980649]; TLR4 (IntAct) [PMID 17126326]; TM9SF3 (BioGRID) [PMID 24797263]; TMBIM1 (BioGRID) [PMID 28065597]; TMCO3 (IntAct/BioGRID) [PMID 20029029, 31980649]; TMEM106A (BioGRID) [PMID 33961781]; TMEM106B (BioGRID) [PMID 33545068]; TMEM25 (BioGRID) [PMID 26186194, 33961781]; TMEM267 (BioGRID) [PMID 28065597]; TMEM43 (BioGRID) [PMID 27991920]; TMEM97 (BioGRID) [PMID 24797263].
EGFR interacts with TNC (BioGRID/HPRD) [PMID 11470832, 28065597]; TNFRSF10B (BioGRID) [PMID 24797263]; TNFRSF11A (IntAct/BioGRID) [PMID 29844572]; TNFRSF1A (IntAct/BioGRID) [PMID 24658140, 25402006, 31980649]; TNIK (IntAct/BioGRID) [PMID 28065597, 35384245]; TNK2 (IntAct/BioGRID/HPRD) [PMID 8497321, 15657067, 17182860, 18262180, 18271526, 18435854 and 4 more]; TNPO1 (IntAct/BioGRID) [PMID 23956138, 35384245]; TNPO2 (BioGRID) [PMID 23956138, 25754235]; TNPO3 (BioGRID) [PMID 23956138, 24797263]; TNS1 (BioGRID) [PMID 22973453]; TNS2 (BioGRID) [PMID 22973453]; TNS3 (IntAct/BioGRID) [PMID 15140944, 22973453, 24658140, 25402006, 31980649]; TNS4 (IntAct/BioGRID) [PMID 16273093, 22973453, 34591642]; TOM1L1 (IntAct/BioGRID) [PMID 19798056]; TOMM22 (BioGRID) [PMID 24797263]; TOMM70 (BioGRID) [PMID 28065597]; TOP1 (IntAct/BioGRID) [PMID 24780295]; TOPAZ1 (BioGRID) [PMID 28065597]; TOR1AIP1 (BioGRID) [PMID 24797263]; TOR4A (BioGRID) [PMID 23956138]; TPI1 (IntAct/BioGRID) [PMID 20029029, 31980649]; TPM1 (BioGRID) [PMID 20029029]; TPM3 (BioGRID) [PMID 24797263]; TPM4 (BioGRID) [PMID 24797263]; TPP1 (BioGRID) [PMID 23956138].
EGFR interacts with TPP2 (IntAct/BioGRID) [PMID 34591612]; TPT1 (IntAct) [PMID 21278788]; TRA2B (BioGRID) [PMID 28065597]; TRAF2 (IntAct/BioGRID) [PMID 18271526, 23972990, 24658140, 25402006, 31980649]; TRAF3IP1 (BioGRID) [PMID 28065597]; TRAF4 (BioGRID) [PMID 30352854]; TRAFD1 (BioGRID) [PMID 28065597]; TRAPPC10 (IntAct/BioGRID) [PMID 35384245]; TRAPPC3 (IntAct/BioGRID) [PMID 23956138, 35384245]; TRAPPC5 (BioGRID) [PMID 24797263]; TRAPPC9 (IntAct/BioGRID) [PMID 35384245]; TRHDE (BioGRID) [PMID 28065597]; TRIB3 (BioGRID) [PMID 32694521]; TRIM13 (IntAct/BioGRID) [PMID 35384245]; TRIM23 (BioGRID) [PMID 28065597]; TRIM28 (IntAct/BioGRID) [PMID 24780295]; TRIM29 (IntAct) [PMID 15657067]; TRIM67 (BioGRID) [PMID 36215168]; TRIML2 (BioGRID) [PMID 28065597]; TRIOBP (IntAct/BioGRID) [PMID 35384245]; TRIP6 (IntAct/BioGRID) [PMID 35384245]; TRMO (IntAct/BioGRID) [PMID 24412244]; TRMT10C (BioGRID) [PMID 24797263]; TRMT1L (BioGRID) [PMID 24797263]; TRMT2A (BioGRID) [PMID 24797263].
EGFR interacts with TRPM3 (BioGRID) [PMID 28065597]; TRPV1 (BioGRID) [PMID 19155296]; TSG101 (BioGRID) [PMID 25754235, 28065597]; TSPAN12 (IntAct) [PMID 19587294]; TSTD2 (IntAct/BioGRID) [PMID 24412244]; TTC13 (BioGRID) [PMID 35384245]; TTC17 (BioGRID) [PMID 35384245]; TTC27 (BioGRID) [PMID 23956138]; TTI1 (BioGRID) [PMID 23956138]; TTI2 (BioGRID) [PMID 23956138]; TTN (BioGRID) [PMID 28065597]; TUBA1A (IntAct/BioGRID/HPRD) [PMID 15657067, 16799092, 24189400, 24658140, 25402006, 31980649]; TUBA4A (IntAct/BioGRID/HPRD) [PMID 16799092, 23956138, 24189400]; TUBB (IntAct/BioGRID) [PMID 15657067, 23956138]; TUBB2A (IntAct/BioGRID) [PMID 23956138, 35384245]; TUBB3 (BioGRID) [PMID 23956138]; TUBB4A (BioGRID) [PMID 23956138]; TUBB4B (BioGRID) [PMID 23956138]; TUBB6 (BioGRID) [PMID 23956138, 24797263]; TUBG1 (BioGRID) [PMID 24797263]; TUBGCP2 (BioGRID) [PMID 24797263]; TUFM (IntAct/BioGRID) [PMID 24189400, 28065597]; TWF1 (IntAct/BioGRID) [PMID 35384245]; TXK (BioGRID) [PMID 22973453]; TXN (IntAct/BioGRID) [PMID 15657067, 20029029, 24658140, 31980649].
EGFR interacts with TXNDC5 (IntAct/BioGRID) [PMID 35384245]; TXNIP (BioGRID) [PMID 32377695]; U2AF2 (BioGRID) [PMID 28065597]; UBA2 (BioGRID) [PMID 24797263]; UBA52 (IntAct/DIP/HPRD) [PMID 12218189, 17940017, 19620960, 20308550]; UBAP2L (BioGRID) [PMID 28065597]; UBASH3A (BioGRID) [PMID 15107835, 15159412]; UBASH3B (IntAct/BioGRID) [PMID 15159412, 17880946, 18271526, 23956138, 24189400, 24797263 and 4 more]; UBB (IntAct/DIP/HPRD) [PMID 12218189, 15657067, 17940017, 19531499, 19620960, 20308550]; UBC (IntAct/DIP/BioGRID/HPRD) [PMID 11916981, 12218189, 17940017, 19531499, 19620960, 20308550]; UBE2C (BioGRID) [PMID 35837197]; UBE2G2 (BioGRID) [PMID 24797263]; UBE2J2 (BioGRID) [PMID 29069742]; UBE2M (IntAct/BioGRID) [PMID 35384245]; UBE2N (IntAct/BioGRID) [PMID 35384245]; UBE2S (BioGRID) [PMID 24797263]; UBE2V2 (IntAct/BioGRID) [PMID 20029029, 31980649]; UBE3C (BioGRID) [PMID 25754235]; UBE4B (IntAct) [PMID 24189400]; UBR4 (BioGRID) [PMID 24797263]; UCHL1 (IntAct/BioGRID) [PMID 20029029, 31980649, 32042339, 32494592]; UCK2 (BioGRID) [PMID 24797263]; UFL1 (BioGRID) [PMID 24797263]; UGGT1 (IntAct/BioGRID) [PMID 25754235, 34591612, 35384245]; UGGT2 (BioGRID) [PMID 35384245].
EGFR interacts with UMPS (BioGRID) [PMID 24797263]; UNC80 (BioGRID) [PMID 28065597]; UPP1 (BioGRID) [PMID 25754235]; UQCRC2 (BioGRID) [PMID 24797263]; UROD (IntAct/BioGRID) [PMID 20029029, 31980649]; USP2 (BioGRID) [PMID 22370483]; USP31 (BioGRID) [PMID 28065597]; USP33 (IntAct/BioGRID) [PMID 27956147]; USP34 (BioGRID) [PMID 28065597]; USP6NL (IntAct/BioGRID) [PMID 35384245]; USP8 (BioGRID) [PMID 16120644, 23153581, 23333852, 23477725, 25485838, 25853104]; USP9X (BioGRID) [PMID 23956138]; UTP15 (BioGRID) [PMID 24797263, 28065597]; VAC14 (BioGRID) [PMID 23956138]; VANGL1 (IntAct/BioGRID) [PMID 35384245]; VAPA (IntAct/BioGRID) [PMID 20029029, 23956138, 25754235, 31980649, 35384245]; VAPB (IntAct/BioGRID) [PMID 35384245]; VARS1 (BioGRID) [PMID 24797263]; VASP (BioGRID) [PMID 35384245]; VAV1 (IntAct/BioGRID/HPRD) [PMID 10938113, 16273093, 22973453, 24658140, 25402006, 31980649]; VAV2 (BIND/IntAct/BioGRID/HPRD) [PMID 10618391, 10938113, 12454019, 12577067, 18271526, 19531499 and 3 more]; VAV3 (IntAct/BioGRID/HPRD) [PMID 10938113, 11094073, 12577067, 22973453, 24797263, 25754235 and 2 more]; VDAC1 (BioGRID) [PMID 26320552]; VIM (BioGRID) [PMID 26320552]; VIRMA (BioGRID) [PMID 29507755].
EGFR interacts with VPS13A (IntAct/BioGRID) [PMID 24189400]; VPS33B (IntAct/BioGRID) [PMID 22677173]; VPS45 (IntAct/BioGRID) [PMID 35384245]; VPS4B (BioGRID) [PMID 24797263]; VRK1 (BioGRID) [PMID 24797263]; WAS (BioGRID) [PMID 9307968]; WASF3 (IntAct/BioGRID) [PMID 24658140, 25402006, 31980649]; WASH3P (IntAct/BioGRID) [PMID 35384245]; WASL (IntAct/BioGRID) [PMID 24658140, 25402006, 31980649]; WBP2 (BioGRID) [PMID 27578003]; WDR26 (BioGRID) [PMID 23956138]; WDR44 (IntAct/BioGRID) [PMID 35384245]; WDR6 (IntAct/BioGRID) [PMID 24797263, 25754235, 35384245]; WIPI2 (BioGRID) [PMID 28065597]; WWC2 (BioGRID) [PMID 28065597]; WWP1 (BioGRID) [PMID 31340145, 32694521]; XIAP (BioGRID) [PMID 25754235, 28065597]; XPO1 (IntAct/BioGRID) [PMID 23956138, 35384245]; XPO4 (BioGRID) [PMID 23956138, 25754235]; XPO5 (BioGRID) [PMID 23956138]; XPO6 (BioGRID) [PMID 23956138]; XPO7 (BioGRID) [PMID 23956138, 24797263]; XPOT (IntAct/BioGRID) [PMID 15657067, 23956138, 24797263, 35384245]; XRCC5 (BioGRID) [PMID 24797263]; XRCC6 (HPRD) [PMID 9430697].
EGFR interacts with XRN2 (IntAct/BioGRID) [PMID 24189400, 24780295]; XRRA1 (BioGRID) [PMID 28065597]; YAP1 (BioGRID) [PMID 12807903]; YARS1 (BioGRID) [PMID 24797263]; YBEY (BioGRID) [PMID 24797263]; YBX1 (BioGRID) [PMID 28065597]; YES1 (IntAct/BioGRID) [PMID 15657067, 22973453, 23866081, 24797263]; YTHDF1 (IntAct/BioGRID) [PMID 24189400]; YWHAB (IntAct/BioGRID) [PMID 24658140, 25402006, 31980649]; YWHAE (IntAct) [PMID 15657067]; YWHAQ (IntAct/BioGRID) [PMID 15657067, 20029029, 24189400, 24658140, 25402006, 31980649]; YWHAZ (BIND/IntAct/BioGRID/HPRD) [PMID 15225635, 15389569, 15657067, 19531499, 23956138, 24658140 and 2 more]; ZAP70 (IntAct/BioGRID) [PMID 16273093, 22973453, 24658140, 25402006, 31980649]; ZBTB14 (BioGRID) [PMID 28065597]; ZBTB22 (BioGRID) [PMID 28065597]; ZC3H4 (BioGRID) [PMID 28065597]; ZC3HAV1 (IntAct/BioGRID) [PMID 28065597, 35384245]; ZCCHC18 (BioGRID) [PMID 28065597]; ZDHHC5 (IntAct/BioGRID) [PMID 35384245]; ZFPL1 (BioGRID) [PMID 34079125]; ZFR (BioGRID) [PMID 28065597]; ZFYVE16 (IntAct/BioGRID) [PMID 34761192, 35384245]; ZFYVE21 (BioGRID) [PMID 28065597]; ZFYVE28 (BioGRID) [PMID 19460345]; ZFYVE9 (IntAct/BioGRID) [PMID 35384245].
EGFR interacts with ZMYM4 (BioGRID) [PMID 28065597]; ZNF114 (BioGRID) [PMID 28065597]; ZNF510 (IntAct/BioGRID) [PMID 24412244]; ZNF516 (BioGRID) [PMID 28065597]; ZNF573 (BioGRID) [PMID 28065597]; ZPR1 (HPRD) [PMID 10938113]; ZW10 (BioGRID) [PMID 23956138]; ZZZ3 (BioGRID) [PMID 28065597].
EGFR is in a complex with CBL (CORUM) [PMID 11894095, 15782196]; CBLB (CORUM) [PMID 12177062, 12218189]; CDCP1 (CORUM) [PMID 27495374]; EPS15 (CORUM) [PMID 16862145]; ERBB2 (CORUM) [PMID 10805725]; GRB2 (CORUM) [PMID 15782196]; ITGAV (CORUM) [PMID 15834425]; ITGB3 (CORUM) [PMID 15834425]; NHERF1 (CORUM) [PMID 26531778]; PIK3C2A (CORUM) [PMID 10805725]; PIK3C2B (CORUM) [PMID 10805725]; PRKN (CORUM) [PMID 16862145]; PTEN (CORUM) [PMID 26531778]; RIN1 (CORUM) [PMID 17403676]; SH3KBP1 (CORUM) [PMID 11894095, 12177062, 12218189]; SNX1 (CORUM) [PMID 9819414]; SNX2 (CORUM) [PMID 9819414]; SNX4 (CORUM) [PMID 9819414]; SRC (CORUM) [PMID 27495374]; ST3GAL6 (CORUM) [PMID 28423672]; STAM2 (CORUM) [PMID 17403676].